Kinase: ADCK2 (aarF domain containing kinase 2)
Species: Homo sapiens
Database: KEA3, mentha library
Content: binding partners from mentha

Interacting proteins (16):
ADCK2 CLPB GPI IL17RC KCNA5 LRRC8B MRPL22 NMUR2 NRDC PDK2 PMPCB SLC4A8 SLC9D1 STOML2 YWHAQ ZNRF4
